Organism: Homo sapiens
Source: Harmonizome dataset DGIdb Drug Targets 2026
Set type: drug
Association: protein-drug associations by data aggregation and curation
Measurement: association by data aggregation

Genes (2):
PTGS1, PTGS2

Set: BROMFENAC
Amfenac in which the the hydrogen at the 4 position of the benzoyl group is substituted by bromine. It is used for the management of ocular pain and treatment of postoperative inflammation in patients who have undergone cataract extraction. It was withdrawn from the US market in 1998, following concerns over off-label abuse and hepatic failure. (Chemical Entities of Biological Interest Ontology, CHEBI_240107)
Link: https://dgidb.org/results?searchType=drug&searchTerms=BROMFENAC
